acid phosphatase activity
Drosophila melanogaster, Gene Ontology annotations

Catalysis of the reaction: an orthophosphoric monoester + H2O = an alcohol + phosphate, with an acid pH optimum.

Identifier: GO:0003993
Parent terms: is a phosphatase activity
Aspect: molecular function
Evidence codes: IDA direct assay; IEA electronic annotation; ISS sequence or structural similarity

Genes annotated directly (6):
- CG9451 (uncharacterized protein): enables, IEA; ISS
- CG9452 (uncharacterized protein): enables, IEA; ISS
- CG6656 (uncharacterized protein): enables, ISS
- Epp (Ecdysteroid phosphate phosphatase): enables, IDA PMID:17348005; IEA
- CG9449 (uncharacterized protein): enables, IEA; ISS
- Acph-1 (Acid phosphatase 1): enables, IDA PMID:6776114; IEA; ISS

Genes annotated directly: enables, IEA (4):
primo-2, CG1637, primo-1, CG15385
